wing disc pattern formation (GO:0035222)
Drosophila melanogaster, FlyEnrichr library GO Biological Process GeneRIF

Set type: genes linked to the term through PubMed papers that mention both

Genes (21):
- ci (cubitus interruptus)
- cnc (cap-n-collar)
- ct (cut)
- dpp (decapentaplegic)
- Egfr (Epidermal growth factor receptor)
- hbs (hibris)
- hh (hedgehog)
- Hrs (Hepatocyte growth factor regulated tyrosine kinase substrate)
- kirre (kin of irre)
- kto (kohtalo)
- N (Notch)
- ptc (patched)
- rst (roughest)
- salm (spalt major)
- salr (spalt-related)
- skd (skuld)
- sns (sticks and stones)
- Stat92E (Signal-transducer and activator of transcription protein at 92E)
- wg (wingless)
- yki (yorkie)
- zfh2 (Zn finger homeodomain 2)
